# tRNA wobble guanine modification

Organism: Drosophila melanogaster
Source: Gene Ontology annotations
Aspect: biological process
Evidence codes: IEA electronic annotation; ISS sequence or structural similarity

The process in which a guanine at position 34 of a tRNA is post-transcriptionally modified. The wobble nucleoside of the tRNA sequence  (position 34) corresponds to the first position of the anticodon.

Genes annotated directly (2):
- CG3434 (uncharacterized protein): involved in, ISS; IEA
- Tgt (tRNA-guanine transglycosylase): involved in, ISS; IEA

Identifier: GO:0002099
Parent terms: is a tRNA wobble base modification
